Set: mmu-miR-453
Species: Mus musculus
Database: Enrichr library TargetScan microRNA 2017
Set type: predicted targets of a microRNA
Resource: http://www.targetscan.org/

Genes (1064):
Duox2 Ttbk1 Kcnn3 Gbp2b Akap6 Adgrl3 Fzd4 Map1b Tmem184b Mrtfb Atrx Spon1 Arhgap24 Zranb1 Cuedc1 Zdhhc21 Fbxo33 Nup133 Fcmr Slc6a6 Srd5a3 Six1 Elfn2 Nol9 Dclre1a
Gcnt1 Gpx8 Tmem132e Arl6ip5 Tapt1 Gpt2 Klhl25 Sil1 Hhat Heg1 Apba2 Fbxl2 Mfap5 Tifa Peg10 Yap1 Glg1 Grem2 Prdm1 Lims1 Ankrd49 Prkcsh Emp2 Tpm3 Kcng1
Stmn3 Katnbl1 PRR34 Osbp Rps6ka2 Magi3 Zeb1 Ankrd33b Clec16a Aldh16a1 Sh3pxd2b Cfap263 Calm1 Rho Maco1 Antxr1 St18 Zkscan8 Chrna4 Elk4 Rab3d Glis2 Ubtd2 Rpa1 Pbrm1
Gnao1 Rap1gap2 Gdpd4 Dmbx1 St3gal3 Ksr2 Vps26a Fam131c Col4a4 Sp1 Sgcb Dlgap4 Mlxip Havcr2 Itch Tmem235 C8ORF46 Ildr2 Xrn1 Rab2a Tspan11 Frmd8 Gria4 Pdzd4 Scrt1
Commd9 Zfp202 Plxna4 Mapkapk3 Dcaf8 Fxr1 Tmem14c Mbnl3 Dnajb2 Zdhhc3 Tnk2 Tmem229b CES3 Fam53c Lrrc20 Plekhh3 Wnk4 Arsb Peak1 Rbm33 Mib1 Hephl1 Trp53inp1 Asb6 Det1
Kmt2a Chrna5 Zfp46 Zfp28 Wdr83os Dnajc22 Jcad Prkacb Itgb8 Vstm2l Ikbke Creb3l1 Oca2 Prkca Snai2 Idh3a Tmem26 Pou6f1 Asic1 Tmod1 Ostm1 Atxn1 Tcf12 Mitf Crot
Igfbp5 Hlcs Prkcb Hpcal4 Shank2 ZNF469 Dpf3 Ube2d4 Syngr1 Zdhhc2 Smad9 Plxnc1 Ndfip2 PRAMEF11 Pou2f2 Grpr Kdm4c Rps6ka6 Ptgis Phc1 Ttc7 Tlx3 Kctd15 Scn7a Ptpn14
Pip5k1b Elovl7 Meak7 Impdh1 Gfra1 Eif4ebp3 Synj2 Cacnb2 ZNF764 Creb1 Slc12a8 Hnrnpdl Ldlrap1 Dtd1 Ahsg Nudcd3 Lmln Lrp1b Ppara Eml3 Pfkfb4 Abhd15 Ap3m1 Zfp90 Cadm3
Alg6 TPD52L3 Fmn1 Slc26a7 Mchr1 Zfand3 Slc1a3 Aqp2 Atp6v0e2 Osbpl6 Nnt Met Hgf Snx27 Erbb4 Scp2 Ctdsp2 Gabre Fam91a1 Stard3 Phf24 Nop10 Tmem63c Trpm8 Soat1 Zscan25 Fundc1
Lpp Pdzd7 Apob Galnt10 Alx4 Gpr83 Nr2e1 Slc4a8 Slc13a2 Mecp2 Gna13 Stk3 Lrrc51 Faap100 Mamdc4 Pclo Rtf1 Rapgef2 Ccna2 Bahd1 Atp6v1c2 Entpd7 Rsl24d1 Antxr2 Chd5
Pak6 Syt17 Cntnap2 Psd2 Slc16a9 Cd5 Tmx3 Flg2 Kcns1 Calml4 Pgrmc2 Ubtf Medag Tmod2 Nsun4 Dpysl5 Lmnb2 Slc75a1 Gnb1l Nova1 Tmem230 C2ORF71 Wdr37 Pex3 Rasl10b
Tslp Gemin7 Fibcd1 Col5a2 C22ORF46 Eeig1 Ifnb1 Cd83 Bri3 Srgap2 Zfp704 Adgrd1 Nav3 Phox2a Fry Hpdl Snrnp40 Acbd5 Rfx7 FUT10 Grip2 Syt2 Il13 Dclk1 Rerg
Arhgef9 Ccnj Stk24 Hacd2 Arhgef3 Gab2 Ttyh1 Aff3 Btaf1 Uqcrq Acvrl1 Abtb3 Creb3l2 Wdr35 Inppl1 Dcc C15ORF62 Kctd6 Rab3b Nod1 Crebrf Sall2 Zfp609 Cnksr3 Cd47
Mgat3 Lrch1 Barhl2 Trmt9b Nkd1 Dlec1 Grin3a Cdc26 Ccbe1 Cers6 Rab5b Chchd3 Cep41 Clmp Celsr2 PRAMEF4 Glis3 Nln Prkab1 Fzd1 Arnt2 Cdc42se1 Mrrf Foxp2 Ccdc91
Rbm4 Stk32b Spag11a Thap2 Cbx5 Lrrc59 Papss2 Epdr1 Mfrp Adam22 Jph4 Txlna Tmem47 Pcyt1b Myo1d Sox9 Htr7 Spry4 Bet1l Rbmxl1 Traf3 Slc25a42 Nrg1 ZNF25 Bbs7
Tut4 Dph3 Coxfa4 Serpinb7 Srek1ip1 Mob3c Sec14l2 C16ORF52 Fign Thsd4 Polr1h Inka2 Slc6a20b Bag5 Hmox2 Slc35a4 Cimap2 Ctsc Ero1a Klf8 Hipk2 Lmtk2 Samd12 ZNF747 Slc48a1
Ltk Arhgef15 Kbtbd11 Wipf2 Phf6 Strbp Shisa6 Lnpep Mfap3l Arhgap6 Agpat3 Ica1l Ebpl Ror1 Dab1 Rcor1 Lrrc8b Tcf20 Kctd18 Dusp4 Rnaseh2c Zkscan1 Fbxo36 Rbm20 Acaca
Bend3 Pcsk2 Purb Fkbp4 Pde11a Mllt6 Triobp Anapc16 Ubr1 Rap2a Exosc4 Ctla4 Abi2 Anp32a Kif21b Maskbp3 Pum1 Rab11a Phf19 Srpk1 Ndst3 Abcf3 Fam107a Cacnb4 Asf1a
Csrnp3 Slk Calb1 Il6ra Wnt4 Myh15 Itprip Dtx4 Cdkn1a Ube2d1 Cdcp2 Amot Pigx Spag11b Lif Zfp697 Mxi1 Lgals12 HLA-DOB Mapk15 Wiz Ddx17 Xkr7 Ccdc88a Edc3
Ephx2 Ank Usp24 Fgf23 TMEM14B Cyth4 Psmf1 Clcc1 Tfcp2 Hnf1b Pcdh18 Osbpl3 Zxdc Caln1 Synpo2 Col19a1 Lurap1l Arhgap35 Rnf4 Nek7 Srgap1 Chd1l Nde1 Lrrc40 Lrrn4cl
Zdhhc5 Obi1 Prdm8 Csnk1a1 Wdr33 Sarm1 Lrrtm4 Ssh1 Reep6 C12ORF76 Pofut1 Kif1b Ctif Chst9 Polr1f Gjb2 Il1b Gabrr1 C9ORF152 Tmf1 Krr1 Ankrd12 Fndc3a CXORF36 Rimkla
Rbmxl2 Slc7a14 Pim3 Cnnm4 Prrt4 Col15a1 Srsf1 Sel1l Ppargc1b Esyt2 Mrc2 Fuom Slc7a11 GAB4 Cds1 Zfp800 Sytl4 Zfp641 Ppp1r9a Ralgapa2 Tnrc18 Pold3 EIF2S3 Ltn1 Prc1
Zfp354c Egflam Fat3 Hpse2 Adam12 Usp4 Erlin2 Bend4 Iqsec1 Tbc1d9b Nrgn Jmjd6 Cacng2 ISY1-RAB43 Nfia Pea15a Adcy2 Lgals8 Wdr5 Fam234b Fam161b Pnpo Klrg1 Phc2 Psd3
Ubxn10 Slc1a2 Cdhr1 Sprr4 Clpb Snrpb2 Abce1 KIAA0355 Mgll Meltf Crim1 Tspan18 Rab7 Dctn4 Erlec1 Slc35f6 Itpkb ADSS Rtl5 Abca9 Dusp7 Sptbn4 Klhl32 Rtn4rl1 P2RY11
Mtx3 Asb8 Vps26c Irak3 Fa2h Klf13 Mall Zmiz1 Lrrc46 Scn2a Spock2 Dot1l Ppt2 Pcmtd2 Tbx3 Mtcl3 Tex15 Npas2 Rorb Rassf8 Cacna2d2 Dmac1 Inpp5e Ptger3 Plekhf1
Etf1 Ablim3 Alg10 Ifi44l Gem Galnt2 Trub2 Fstl4 Ppp1r15b Adamts18 Kcnma1 Ccdc3 Siral2 Ints3 Zfp511 Exosc1 Ppp3r2 PPAN-P2RY11 Tafa5 Sfxn1 Trhde Syvn1 Zdhhc17 Dlgap1 Card11
Ebf1 Gpr20 AW554918 Scaf11 Ranbp10 Abhd5 Nav1 Rbak C2ORF88 Ptar1 Slc26a10 Fam163a Sin3a Vps26b Kank4 Cycs Rubcn Dlx3 Muc20 Nicn1 Lrit3 Wee2 Spry1 Rplp0 Fgfr1
Tpsg1 Ddi1 Dlg2 Timp3 Abcc9 Snx30 Pcbp4 Sntb2 Efcab5 Sowahd Prrc2b Chrac1 Cops2 Rnf150 Smad5 Smyd4 Mcrip1 CLLU1 Creb5 Cnga3 Trim25 Ptgs1 Irf6 Apod Kyat3
Cbx1 Faf2 N4bp1 Pot1a Arid4a Ankrd34c B3gat3 Vti1a Taf5 Rbms3 Gramd4 Rer1 KIAA0368 Slc24a2 Adgrg2 Katnal1 Clvs1 Nxph3 C3ORF70 Cldn2 Ascc1 Disc1 Ppp1r3b Bcl2l11 Marchf1
Grid1 Rabl6 Pakap Scin Pde3b Maf Mprip Sord Rrp7a Trp53inp2 Cdhr3 Cox10 Pet117 Klhl42 Ncbp3 TTC31 Gjb1 Arrb1 Cers5 Slit1 Afap1l1 Krtap8-1 Gtf3c5 Gabrp Ssx2ip
Ppp1r26 Bmpr2 Gpatch2l Chchd4 Cggbp1 C10ORF76 Zc3h3 Mrpl11 Etv5 Arsk Ntn1 Bnip3l Lrp8 Tet2 Pcdh10 Dthd1 Tex19.1 Wfdc12 C1ORF198 Ptgdr2 Onecut2 Cysltr2 Smc5 Rab43 Dsc2
Entpd1 Mmgt1 C19ORF44 Zfp36l1 Tab2 Pdgfra Csnk1g1 Maml3 CXORF40A Lbh SLC2A4RG Lhx6 ZNF449 Fgf7 Gdpd1 Cd59a Zic5 Grap Fat2 Piezo2 Tsr1 Usp46 Stk40 Igsf11 Ptger2
Mdfic Rap2b Cherp Cit Thap6 Ephb1 Col9a2 Vps33a Aff4 Col8a2 Ndrg1 Arhgap28 Tent5a Rin3 Fchsd1 Ints6 Nrsn2 N4bp2l1 Zc3h12b Kdm1b Otx2 Grsf1 C1ORF116 Sigmar1 Cacna1e
Foxr2 Rell1 Sim2 Sypl2 Inava C10ORF90 Lzts2 Ptpn3 Cd84 Ppt1 Sox6 Ttc28 Tmem190 Abcf1 Fam120b Wnk1 Slc22a23 Gda Tut7 Sptbn5 Serpine1 Crabp1 Slc5a3 Zfp629 Lzts3
Kcmf1 Slc45a2 Ermp1 Sirpa KIAA0408 Tg Hspa4l Pcdh7 Celf6 Pcsk5 Actr1a Pggt1b Klhdc7b St3gal2 Dcp1a Csmd2 Atg7 Doc2a Sbk1 Nfix Mafg Agap1 Timm17a Gpr179 Gna12
Phc3 Dcdc2a Cdc50b Enah Slc34a2 Sstr2 Smc1a Eda Celsr1 Camsap1 Tmem243 Galnt7 Ncs1 Ntsr2 Zfp827 Endou Pi4k2b Aak1 Pabir2 Ucma Pgr Tlr5 Nfib Cnp Rreb1
Man1a2 Arid3a Pik3r1 Foxj2 Lrrn3 Pde7a Slc46a1 Rxra Uap1l1 Pfkfb3 Frmpd4 Capn15 Olfm4 Cux1 Akt3 Treml2 Dpysl2 Prkaa1 Lmcd1 Sh2d1a Vangl1 Tpk1 Ormdl3 Parva Mtf1
Frzb Gabrb2 Gabra3 Cdk14 Arsi C15ORF32 Capn2 Adgrf2 Adap1 Sike1 Rps6kl1 Tcf4 Rapgef3 Matcap1 Mcf2 Ppp1ca Tubb1 Cux2 Zc3h4 Add2 Siah3 Spry2 Tmtc4 Psca Uvrag
Hacl2 Nipa1 Pmp2 Esr1 Gas7 B3galt4 Pdx1 Col4a5 Nkrf Ndufc2 Tmprss11d C7ORF73 Synpo2l Fam131a Il33 Prlr Alg14 Hmgn3 Gad2 Steap3 Ap2a2 Adamts5 Rnf144b Rhpn1 Entrep2
Capza2 Rmdn1 Tfec Necab1 Akirin2 B3galt6 Fstl1 Tmem114 Stat2 Grin2b Edem1 Col4a3 Grhl3 Sema3g Appbp2 Abl1 Mtch2 Oaf Dmc1 C10ORF62 Pag1 Atoh8 Negr1 Gas2l1 Slc36a2
Ice2 Stpg1 Pkp1 Corin Rbm19 G3bp2 Arhgef17 Atg9b Sox11 Hs6st3 Prtg Slc37a1 Cdh5 Esco2 Sos1 Cplx2 Galns Selenoi Wdtc1 Plagl2 Iyd Mpi Ube2q1 C2ORF69 Stn1
Setd3 Ccdc50 Oxsr1 Ttc33 Dram1 Cpm Hmgb3 Isy1 Itih6 Arc Cirsr Myo5a D130043K22Rik Ptchd1 Sox12 Hcn1 Sdc3 Slc39a10 Pfkm Pianp Pak2 CENPBD1 Zfp445 Ube3b Slc25a15
Rbms2 Sost Nf1 Acer2 Cpa1 C1ORF159 Tmem117 Pax6 Stx6 Ccdc85c Fbh1 Dpysl3
